Organism: Homo sapiens
Source: miEAA, GO Annotations indirect mature

microRNAs (4):
hsa-miR-145-5p, hsa-miR-181a-5p, hsa-miR-30a-5p, hsa-miR-320a-3p

microRNA set: positive regulation of saliva secretion (GO:0046878)
